Organism: Homo sapiens
Source: miEAA, miRPathDB Reactome mature

microRNAs (10):
hsa-miR-615-3p, hsa-miR-454-3p, hsa-miR-653-5p, hsa-miR-6730-5p, hsa-miR-8059, hsa-miR-4471, hsa-miR-2054, hsa-miR-125b-5p, hsa-miR-6716-5p, hsa-miR-4738-3p

microRNA set: Calnexin/calreticulin cycle
